Relations of Homo sapiens COPZ1 in curated interaction databases, through Pathway Commons

COPZ1 interacts with ACLY (BioGRID) [PMID 35831314]; APC (BioGRID) [PMID 35271311]; APEX1 (BioGRID) [PMID 28986522]; APMAP (BioGRID) [PMID 35271311]; APP (BioGRID) [PMID 21832049]; ARCN1 (BioGRID) [PMID 22863883, 22939629, 26344197, 33961781, 35271311]; ARF4 (BioGRID) [PMID 35271311, 35844135]; ARF5 (BioGRID) [PMID 35271311, 35844135]; ARF6 (BioGRID) [PMID 35844135]; ARL6IP5 (BioGRID) [PMID 35271311]; ATL2 (BioGRID) [PMID 35271311]; ATL3 (BioGRID) [PMID 35271311]; BAG3 (BioGRID) [PMID 23824909]; BAP1 (BioGRID) [PMID 34591877, 35446349]; BCAP31 (BioGRID) [PMID 35271311]; BICD2 (BioGRID) [PMID 28718761]; CAP1 (BioGRID) [PMID 35831314]; CCNF (BioGRID) [PMID 36114006]; CDK5 (IntAct/BioGRID) [PMID 27173435]; CFTR (IntAct) [PMID 36012204]; CHORDC1 (IntAct/BioGRID) [PMID 27173435]; CLEC16A (BioGRID) [PMID 36538041]; CNDP2 (BioGRID) [PMID 35831314]; COPA (BioGRID) [PMID 9751720, 22863883, 22939629, 26344197, 33961781, 35271311 and 1 more]; COPB1 (IntAct/DIP/BioGRID) [PMID 9482852, 9751720, 18356299, 22863883, 22939629, 26344197 and 3 more].
COPZ1 interacts with COPB2 (BioGRID) [PMID 22863883, 22939629, 26344197, 33961781, 35271311, 35831314]; COPE (BioGRID) [PMID 27684187, 33961781, 35271311]; COPG1 (BIND/IntAct/DIP/BioGRID/HPRD) [PMID 8858162, 9482852, 9751720, 11056392, 18356299, 22863883 and 5 more]; COPG2 (BioGRID/HPRD) [PMID 11056392, 22939629, 26344197, 33961781, 35271311, 35831314]; COPS5 (BioGRID) [PMID 31950832]; CPOX (BioGRID) [PMID 35831314]; CTSV (BioGRID) [PMID 35271311]; CUL3 (BioGRID) [PMID 35563538]; DIAPH1 (BioGRID) [PMID 22863883]; DIS3 (IntAct/BioGRID) [PMID 27173435]; DLD (IntAct/BioGRID) [PMID 29128334]; DLST (IntAct/BioGRID) [PMID 29128334]; DRG1 (IntAct/BioGRID) [PMID 27173435]; DTNBP1 (BioGRID) [PMID 26344197]; DUSP1 (BioGRID) [PMID 27432908]; DUSP28 (BioGRID) [PMID 27432908]; DUSP8 (BioGRID) [PMID 27432908]; E2F4 (BioGRID) [PMID 35253629]; EGLN3 (BioGRID) [PMID 26972000]; EIF1B (IntAct) [PMID 17353931]; EPB41 (IntAct) [PMID 17353931]; EPHA4 (BioGRID) [PMID 33961781]; EPHA8 (IntAct/BioGRID) [PMID 35384245]; ERGIC1 (BioGRID) [PMID 35271311]; ERGIC3 (BioGRID) [PMID 35271311].
COPZ1 interacts with ERP44 (BioGRID) [PMID 35271311]; ESR1 (IntAct/BioGRID) [PMID 31527615]; ESR2 (BioGRID) [PMID 29509190]; FBXW7 (BioGRID) [PMID 33658012]; FGFR2 (IntAct/BioGRID) [PMID 35384245]; FLT4 (IntAct/BioGRID) [PMID 35384245]; FZR1 (BioGRID) [PMID 33306668]; GOLPH3 (BioGRID) [PMID 34473204]; GOLPH3L (BioGRID) [PMID 34473204]; GOPC (BioGRID) [PMID 22939629]; GRAMD1A (BioGRID) [PMID 35271311]; GRAMD1B (BioGRID) [PMID 35271311]; HDAC2 (BioGRID) [PMID 35831314]; HERC2 (BioGRID) [PMID 25476789]; HNF4A (BIND) [PMID 14988562]; HSPA8 (BioGRID) [PMID 27684187]; KIF23 (BioGRID) [PMID 35271311]; KLC1 (BioGRID) [PMID 22863883]; LMAN1 (BioGRID) [PMID 35271311]; LRRK2 (IntAct) [PMID 31046837]; MAPT (IntAct) [PMID 35063084]; MCFD2 (BioGRID) [PMID 35271311]; MCM4 (BioGRID) [PMID 35831314]; MKS1 (IntAct/BioGRID) [PMID 26638075]; MYO5A (BioGRID) [PMID 35271311].
COPZ1 interacts with NAV1 (BioGRID) [PMID 35271311]; NOLC1 (BioGRID) [PMID 35271311]; NUDCD1 (IntAct/BioGRID) [PMID 25036637, 35271311]; NUP205 (BioGRID) [PMID 35271311]; PGRMC2 (BioGRID) [PMID 35271311]; PI4KA (BioGRID) [PMID 35271311]; PLEKHA4 (BioGRID) [PMID 31091453]; PPM1G (BioGRID) [PMID 35271311]; PPP1R10 (BioGRID) [PMID 33961781]; PRCC (IntAct/BioGRID) [PMID 27173435]; PRKN (BioGRID) [PMID 35256949, 35509820]; PSMD1 (BioGRID) [PMID 35271311]; PTPN11 (BioGRID) [PMID 35831314]; RACGAP1 (BioGRID) [PMID 35271311]; RBM10 (BioGRID) [PMID 35271311]; RCN1 (BioGRID) [PMID 35271311]; RFC1 (BioGRID) [PMID 35271311]; RIGI (BioGRID) [PMID 32513696]; RNF4 (BioGRID) [PMID 29180619]; ROS1 (IntAct/BioGRID) [PMID 35384245]; RTN3 (BioGRID) [PMID 35271311]; RUFY1 (BioGRID) [PMID 22863883]; SACM1L (BioGRID) [PMID 33961781]; SARNP (IntAct/BioGRID) [PMID 27173435]; SCYL1 (BioGRID) [PMID 35271311, 35831314].
COPZ1 interacts with SCYL2 (IntAct/BioGRID) [PMID 27173435]; SCYL3 (BioGRID) [PMID 35271311]; SEPTIN7 (IntAct/BioGRID) [PMID 27173435]; SF3B1 (BioGRID) [PMID 26344197]; SF3B4 (BioGRID) [PMID 35271311]; SH3GLB1 (IntAct/BioGRID) [PMID 27173435]; SHCBP1 (BioGRID) [PMID 35271311]; SMIM11 (BioGRID) [PMID 35271311]; SSB (BioGRID) [PMID 35831314]; STAU1 (BioGRID) [PMID 23125841]; STIP1 (BioGRID) [PMID 33239621]; SUB1 (IntAct/BioGRID) [PMID 27173435]; SWSAP1 (IntAct) [PMID 31665741]; TIPARP (BioGRID) [PMID 35439318]; TLE3 (BioGRID) [PMID 22863883]; TMED10 (BioGRID) [PMID 9472029, 9751720]; TMED9 (BioGRID) [PMID 9472029]; TNFAIP1 (BioGRID) [PMID 35271311]; TOMM5 (BioGRID) [PMID 35271311]; TRIM25 (BioGRID) [PMID 29117863]; TRIM28 (BioGRID) [PMID 29955894]; TRIM67 (BioGRID) [PMID 36215168]; TTI1 (BioGRID) [PMID 22863883]; UBE2R2 (BioGRID) [PMID 35271311]; UBR4 (BioGRID) [PMID 35271311].
COPZ1 interacts with UGT1A1 (BioGRID) [PMID 9472029]; VCP (BioGRID) [PMID 29540532]; XPO1 (BioGRID) [PMID 26673895]; ZC3HAV1 (IntAct/BioGRID) [PMID 27173435]; ZRANB1 (BioGRID) [PMID 35944360].
COPZ1 is in a complex with ARCN1 (IntAct) [PMID 14681455, 14729954, 17360540, 33378371]; COPA (IntAct) [PMID 14681455, 14729954, 17360540, 33378371]; COPB1 (IntAct) [PMID 14681455, 14729954, 17360540, 33378371]; COPB2 (IntAct) [PMID 14681455, 14729954, 17360540, 33378371]; COPE (IntAct) [PMID 14681455, 14729954, 17360540, 33378371]; COPG1 (IntAct) [PMID 14681455, 14729954, 17360540, 33378371]; COPG2 (IntAct) [PMID 14681455, 14729954, 17360540, 33378371].